Organism: Homo sapiens
Source: Harmonizome dataset DISEASES Text-mining Gene-Disease Association Evidence Scores
Set type: disease
Association: gene-disease associations from automated text-mining of biomedical literature
Measurement: association by text-mining

Genes (24):
- ABCA2 (ATP binding cassette subfamily A member 2)
- MND1 (meiotic nuclear divisions 1)
- CHD6 (chromodomain helicase DNA binding protein 6)
- RBM8A (RNA binding motif protein 8A)
- ELP4 (elongator acetyltransferase complex subunit 4)
- MAP2K5 (mitogen-activated protein kinase kinase 5)
- AMY1B (amylase alpha 1B)
- AMY1A (amylase alpha 1A)
- AMY1C (amylase alpha 1C)
- KCNK6 (potassium two pore domain channel subfamily K member 6)
- PFN2 (profilin 2)
- DAD1 (defender against cell death 1)
- CUTA (cutA divalent cation tolerance homolog)
- FUT3 (fucosyltransferase 3 (Lewis blood group))
- BMP2K (BMP2 inducible kinase)
- ABCC8 (ATP binding cassette subfamily C member 8)
- KCNJ11 (potassium inwardly rectifying channel subfamily J member 11)
- NBPF10 (NBPF member 10)
- LY96 (lymphocyte antigen 96)
- GPANK1 (G-patch domain and ankyrin repeats 1)
- CTSC (cathepsin C)
- CAMP (cathelicidin antimicrobial peptide)
- TH (tyrosine hydroxylase)
- RET (ret proto-oncogene)

Gene set: developmental coordination disorder
A specific developmental disorder that involves disordered motor skills where coordinated muscle movement is impaired. (Human Disease Ontology, DOID_9923)
